# utilization of carbon source: decreased (succinic acid)

Organism: Candida albicans SC5314
Source: Candida Genome Database phenotype annotations

Genes whose perturbation gives this phenotype (1):
- JEN2 (Jen2p): null, homozygous diploid, classical genetics PMID:19968788

Parent terms: is a utilization of carbon source: decreased
